leukocyte apoptotic process
Rattus norvegicus, Gene Ontology annotations

Any apoptotic process in a leukocyte, an achromatic cell of the myeloid or lymphoid lineages capable of ameboid movement, found in blood or other tissue.

Identifier: GO:0071887
Parent terms: is a apoptotic process
Child terms with annotated genes: neutrophil apoptotic process (4); lymphocyte apoptotic process (32); macrophage apoptotic process (1)
Aspect: biological process
Evidence codes: IEP expression pattern

Genes annotated directly (3):
- Casp3 (caspase 3): involved in, IEP PMID:26861981
- Casp9 (caspase 9): involved in, IEP PMID:26861981
- Casp7 (caspase 7): involved in, IEP PMID:26861981

Further genes annotated to more specific terms (36):
- Traf3ip2 (Traf3 interacting protein 2)
- Fas (Fas cell surface death receptor)
- Myc (MYC proto-oncogene, bHLH transcription factor)
- Bax (BCL2 associated X, apoptosis regulator)
- Bcl2l11 (Bcl2-like 11)
- Rps6 (ribosomal protein S6)
- Colgalt2 (collagen beta(1-O)galactosyltransferase 2)
- Pkn1 (protein kinase N1)
- Lipa (lipase A, lysosomal acid type)
- Ifng (interferon gamma)
- Bak1 (BCL2-antagonist/killer 1)
- Lmbr1l (limb development membrane protein 1-like)
- Ebf4 (EBF transcription factor 4)
- Kdelr1 (KDEL endoplasmic reticulum protein retention receptor 1)
- Itgam (integrin subunit alpha M)
- Dffa (DNA fragmentation factor subunit alpha)
- Mir19a (microRNA 19a)
- Siva1 (SIVA1, apoptosis-inducing factor)
- Plekho2 (pleckstrin homology domain containing O2)
- Tnfrsf21 (TNF receptor superfamily member 21)
- Nfkbiz (NFKB inhibitor zeta)
- Hcar2 (hydroxycarboxylic acid receptor 2)
- Gli3 (GLI family zinc finger 3)
- Akt1 (AKT serine/threonine kinase 1)
- Il6 (interleukin 6)
- Dnaja3 (DnaJ heat shock protein family (Hsp40) member A3)
- Faslg (Fas ligand)
- Mir20a (microRNA 20a)
- Il2ra (interleukin 2 receptor subunit alpha)
- Mir17 (microRNA 17)
- Ripk1 (receptor interacting serine/threonine kinase 1)
- Mir106a (microRNA 106a)
- Mir18a (microRNA 18a)
- Crkl (CRK like proto-oncogene, adaptor protein)
- Cyrib (CYFIP related Rac1 interactor B)
- Bcl10 (BCL10, immune signaling adaptor)
